# Constitutive Signaling by Aberrant PI3K in Cancer

Organism: Homo sapiens
Source: miEAA, miRPathDB Reactome mature

microRNAs (29):
hsa-miR-126-3p hsa-miR-1276 hsa-miR-133b hsa-miR-135a-5p hsa-miR-139-5p hsa-miR-140-5p hsa-miR-145-5p hsa-miR-146a-5p hsa-miR-146b-5p hsa-miR-152-3p hsa-miR-193a-5p hsa-miR-199a-5p hsa-miR-19a-3p hsa-miR-200a-3p hsa-miR-206 hsa-miR-218-1-3p hsa-miR-22-3p hsa-miR-221-3p hsa-miR-29b-3p hsa-miR-301a-5p hsa-miR-34a-5p hsa-miR-376c-3p hsa-miR-433-3p hsa-miR-4643 hsa-miR-483-3p
hsa-miR-574-3p hsa-miR-583 hsa-miR-6826-5p hsa-miR-7109-3p
